Phenotype: ventricular myocardium
Organism: Danio rerio
Source: ZFIN single-gene phenotypes, by affected structure or process
Aspect: zebrafish anatomy
Muscular layer of the cardiac ventricle composed of a compact myocardial layer surrounding the trabecular layer.
Identifier: ZFA:0005061
Parent terms: is a anatomical entity; is a portion of tissue; part of cardiac ventricle; part of myocardium
Child terms with annotated genes: trabecular layer of ventricle (7); compact layer of ventricle (7)

Genes whose perturbation gives this phenotype (36):
- ldb3a (LIM domain binding 3a): (decreased size) WT + MO1-ldb3a ZDB-PUB-060921-23; (disorganized) WT + MO1-ldb3a ZDB-PUB-060921-23
- cacna1c (calcium voltage-gated channel subunit alpha1 C): (decreased thickness) cacna1c<m458/m458> ZDB-PUB-011205-2; (non-functional) cacna1c<m458/m458> ZDB-PUB-011205-2; (non-functional) cacna1c<m379/m379> ZDB-PUB-011205-2; 1 more
- sgcd (sarcoglycan, delta (dystrophin-associated glycoprotein)): (decreased contractility) WT + MO5-sgcd ZDB-PUB-091023-12
- rangrf (RAN guanine nucleotide release factor): (increased thickness) rangrf<hzu102/hzu102> (AB) ZDB-PUB-201009-12; (increased thickness) rangrf<hzu101/hzu101> (AB) ZDB-PUB-201009-12
- scfd1 (sec1 family domain containing 1): (cardiac muscle cell elongated) scfd1<vcc44/vcc44> ZDB-PUB-231028-53; (Z disc decreased width) scfd1<vcc44/vcc44> ZDB-PUB-231028-53; (sarcomere decreased amount) scfd1<vcc44/vcc44> ZDB-PUB-231028-53; 4 more
- stx4 (syntaxin 4): (regulation of cardiac muscle contraction by calcium ion signaling decreased process quality) stx4<ci1016/ci1016> ZDB-PUB-220524-4
- hey2 (hes related family bHLH transcription factor with YRPW motif 2): (cardiac muscle cell increased mass density) hey2<vu59/vu59> ZDB-PUB-070827-23; (cardiac muscle cell increased amount) hey2<vu59/vu59> ZDB-PUB-070827-23; (cardiac muscle cell increased mass density) hey2<m145/m145> ZDB-PUB-070827-23; 1 more
- ptprz1b (protein tyrosine phosphatase receptor type Z1b): (increased distribution) ptprz1b<aa65/aa65>; ia5Tg; s843Tg (AB) ZDB-PUB-211116-6
- smyd1b (SET and MYND domain containing 1b): (decreased thickness) smyd1b<sa15678/sa15678> ZDB-PUB-210508-1
- gja3 (gap junction protein, alpha 3): (contractility) gja3<s215/s215> ZDB-PUB-080519-1; (contractility) gja3<s226/s226> ZDB-PUB-080519-1
- runx1 (RUNX family transcription factor 1): (hypoplastic) runx1<hg1/hg1> ZDB-PUB-200429-4
- abcc9 (ATP binding cassette subfamily C member 9): (ATP-activated inward rectifier potassium channel activity decreased occurrence) abcc9<hu11838/hu11838> ZDB-PUB-191003-4
- nkx2-5 (NK2 homeobox 5): (decreased size) nkx2.5<vu179/vu179> ZDB-PUB-130919-2; (shortened) nkx2.5<vu179/vu179> ZDB-PUB-130919-2; (cardiac muscle cell decreased amount) nkx2.5<vu179/vu179>; f2Tg ZDB-PUB-130919-2; 1 more
- kgp: (contractility) kgp<s886/s886> ZDB-PUB-080519-1
- actn2b (actinin, alpha 2b): (decreased volume) xu060Tg + MO5-actn2b ZDB-PUB-120709-2; (decreased volume) WT + MO5-actn2b ZDB-PUB-120709-2; (decreased size) xu060Tg + MO5-actn2b ZDB-PUB-120709-2; 1 more
- vegfaa (vascular endothelial growth factor Aa): (mislocalised) vegfaa<zf1090/zf1090> ZDB-PUB-170224-3
- hspb12 (heat shock protein, alpha-crystallin-related, b12): (cardiac muscle cell decreased amount) f2Tg; twu34Tg + MO1-hspb12 ZDB-PUB-130722-15
- rnf207b (ring finger protein 207b): (action potential increased duration) AB/TU + MO1-rnf207b + MO4-tp53 ZDB-PUB-141005-1; (action potential increased duration) AB/TU + MO2-rnf207b + MO4-tp53 ZDB-PUB-141005-1
- add3a (adducin 3 (gamma) a): (filamentous actin mislocalised) WT + MO1-add3a ZDB-PUB-100518-4
- tbx20 (T-box transcription factor 20): (decreased thickness) tbx20<m245/m245> ZDB-PUB-161203-6; (decreased thickness) TL + MO3-tbx20 ZDB-PUB-161203-6
- birc5a (baculoviral IAP repeat containing 5a): (decreased thickness) WT + MO1-birc5a ZDB-PUB-090330-14
- ttn.2 (titin, tandem duplicate 2): (has fewer parts of type ventricular myocardium sarcomere) ttn.2<vcc14/+> ZDB-PUB-181026-11
- zfpm1 (zinc finger protein, FOG family member 1): (decreased thickness) WT + MO1-zfpm1 ZDB-PUB-051207-11; (hypoplastic) WT + MO1-zfpm1 ZDB-PUB-051207-11
- apc (APC regulator of WNT signaling pathway): (decreased amount) apc<zf134/zf134> ZDB-PUB-110524-22
- hdac1 (histone deacetylase 1): (decreased thickness) hdac1<ulm107/ulm107> (AB) ZDB-PUB-211103-2
- tnnt2a (troponin T type 2a (cardiac)): (sarcomere disorganized) WT + MO3-tnnt2a ZDB-PUB-110124-3
- rbx1 (ring-box 1, E3 ubiquitin protein ligase): (stratified) rbx1<bns148/bns148>; s883Tg ZDB-PUB-210808-13; (central region has extra parts of type cardiac muscle cell) rbx1<bns148/bns148>; s883Tg ZDB-PUB-210808-13
- itgb1b (integrin subunit beta 1b): (Z disc decreased amount) WT + MO1-itgb1b ZDB-PUB-150828-8; (striated muscle thin filament decreased amount) WT + MO1-itgb1b ZDB-PUB-150828-8
- tnnc1a (troponin C type 1a (slow)): (sarcomere sparse) tnnc1a<m656/m656> ZDB-PUB-101011-50; (sarcomere disorganized) tnnc1a<m656/m656> ZDB-PUB-101011-50
- dre-mir-143-1 (microRNA 143-1): (filamentous actin mislocalised) WT + MO1-dre-mir-143-1 ZDB-PUB-100518-4
- hspd1 (heat shock protein family D (Hsp60) member 1): (decreased thickness) hspd1<zp7/+> ZDB-PUB-200611-6; (decreased thickness) hspd1<zp7/zp7> ZDB-PUB-200611-6
- nkx2.7 (NK2 transcription factor related 7): (shortened) WT + MO1-nkx2.7 ZDB-PUB-130919-2; (decreased size) WT + MO1-nkx2.7 ZDB-PUB-130919-2; (decreased width) WT + MO1-nkx2.7 ZDB-PUB-130919-2; 2 more
- desma (desmin a): (spatial pattern) desma<ct122aRGt/ct122aRGt>; hu6531Tg; zf350Tg ZDB-PUB-170214-172; (spatial pattern) desma<sa5/sa5>; hu6531Tg; zf350Tg ZDB-PUB-170214-172
- tln1 (talin 1): (Z disc decreased amount) WT + MO1-tln1 ZDB-PUB-150828-8; (striated muscle thin filament decreased amount) tln1<hi3093Tg/hi3093Tg> ZDB-PUB-150828-8; (Z disc decreased amount) tln1<f102k/f102k> ZDB-PUB-150828-8; 2 more
- tre: (contractility) tre<s425/s425> ZDB-PUB-080519-1; (contractility) tre<s645/s645> ZDB-PUB-080519-1
- slc8a1a (solute carrier family 8 member 1a): (calcium ion increased amount) slc8a1a<zf3602/zf3602>; rw0431Tg ZDB-PUB-200711-10; (calcium ion increased amount) slc8a1a<zf3602/zf3602>; rw0432Tg ZDB-PUB-200711-10; (regulation of cardiac muscle contraction by calcium ion signaling disrupted) slc8a1a<zf3602/zf3602>; rw0432Tg ZDB-PUB-200711-10; 2 more

Further genes annotated to more specific terms (12):
washc5, wwtr1, bag3, foxc1a, dusp6, mstnb, mcu, erbb2, abcc6a, snai1b, smyd4, nr3c1
